Organism: Homo sapiens
Source: ChEA3 tissue library, brain
Content: genes co-expressed with the factor in samples of this tissue

Co-expressed genes (300):
COX7C, BEX3, ATP5F1E, COMMD6, UQCRQ, UQCR11, HINT1, RP11-290O12.1, CTD-2200P10.3, RP11-248E9.4, TRAJ37, CTD-2230M5.1, PGBD4P4, RP11-157B13.1, RP11-157B13.14, MTND5P41, DNAJC19P3, CTC-550B14.10, AC009161.1, RPL22P5, RPS29P13, IGLJ1, RP11-536C10.2, HSPE1P23, RP11-468N14.1,
RP11-492L8.1, RP11-289E15.1, RP4-562D20.2, RP1-197J16.2, B4GALNT2P1, MTND4LP31, RP11-782E2.2, IGHV7-27, RP11-432L12.1, TRAPPC2P7, AC127391.3, ZNF519P2, MTND4LP26, CTC-394G3.2, TRAJ9, RP11-344G13.2, AC091069.1, RP11-632K21.6, RP11-286H14.2, RP11-567B20.1, RP11-485B17.12, ABC12-47043100G14.2, RP11-536C10.15, MRPS17P3, USP9YP6,
TRIM60P8Y, ELOCP5, CDY5P, CDY9P, RP11-284H12.1, AC004062.2, AC074033.1, LA16C-60G3.5, RP11-467N20.6, RP11-726G23.3, TRAPPC2P4, IGHV3OR16-16, RP11-428F18.2, RP11-468N14.8, TRAJ24, RP11-768G3.1, RP11-22K10.1, PNPLA4P1, RP11-341G2.3, RP11-598F17.2, OR5T1, RP3-433G13.1, LL22NC03-88E1.18, TRAPPC2P5, RP11-19P22.3,
RP11-378N18.1, RP11-726G23.6, SPCS1, RP11-443C10.3, RP11-483E23.10, RP13-77O11.12, RP11-468N14.4, MTND3P3, MTND2P22, RP11-313I2.8, AC000111.5, LRRC34P2, IGHD3-10, RP11-168J5.2, RP11-463J7.3, RP11-651H2.1, RAB9AP1, RAB9AP3, RP11-552E4.4, RP11-700E23.3, RP11-192B18.1, IGHVII-67-1, RP4-608O15.4, RP11-75A5.1, MRPS17P5,
DEFB108A, IGHV3-50, IGKV2D-36, RP11-344N17.13, PGBD4P6, RP11-105L10.1, CT47A6, IGKV2-36, MTND1P31, IGKV2-19, CST2P1, FABP5P13, RP11-790L1.3, RP11-323K10.1, RP11-483E23.5, GU182360.3, RP11-390C19.1, RP1-169P22.2, TRAJ25, USP9YP8, RP11-484M3.5, CH17-184J24.3, CH17-184J24.4, CH17-220P3.1, CH17-220P3.2,
CH17-220P3.3, RP11-17E15.1, TRAJ58, RP11-475F14.1, TRBJ2-1, AC018902.1, KRT18P53, AC005042.1, AC006499.9, AC008622.1, AC010518.2, AC011380.1, AC012363.1, AC016734.1, AC022210.1, AC026449.1, AC055866.1, AC063956.1, AC063956.2, AC069499.1, AC073130.2, AC098784.1, AC104581.1, AC105009.1, AL135842.1,
AL138751.1, AL158839.1, AL162426.1, AL356135.1, AP001888.1, CH17-184J24.5, CR759815.1, CR847794.1, CT476828.15, CT476828.7, CT476828.8, GU182339.12, GU182339.6, GU182343.5, GU182347.12, GU182352.6, GU182354.3, GU182354.5, GU182358.3, IGHD1-1, IGHD1-14, IGHD1-20, IGHD1-26, IGHD1-7, IGHD1OR15-1A,
IGHD1OR15-1B, IGHD2-15, IGHD2-2, IGHD2-21, IGHD2-8, IGHD3-16, IGHD3-22, IGHD3-3, IGHD3-9, IGHD4-11, IGHD4-17, IGHD4-23, IGHD4-4, IGHD4OR15-4A, IGHD4OR15-4B, IGHD5-12, IGHD5-18, IGHD5-24, IGHD5-5, IGHD5OR15-5A, IGHD5OR15-5B, IGHD6-13, IGHD6-19, IGHD6-25, IGHD6-6,
IGHD7-27, IGHVIII-22-2, MICG, NMTRS-TGA3-1, RP1-66C13.2, RP11-145M9.2, RP11-157B13.10, RP11-324E6.8, RP11-467N20.8, RP4-655C5.7, RP6-166C19.18, RP6-166C19.23, TEX28P1, TEX28P2, TRBD1, TRDD1, TRDD2, TRDD3, USP9YP24, VN1R105P, WI2-1043J20.1, XXBAC-BCX105G6.11, ZNF736P12Y, IGHD2OR15-2A, IGHD2OR15-2B,
GU182353.5, GU182355.5, IGLV3-30, RP11-1437A8.2, IGHJ1P, RP6-166C19.17, RP6-166C19.20, RP6-166C19.22, ZYXP1, KRTAP9-10P, GS1-466O4.2, ELOCP12, ELOCP6, RP11-395E19.5, TSPY18P, TSPY19P, RP11-586K12.7, RP11-453N3.7, TRIM60P10Y, RP11-428G5.4, AC005794.1, ELOCP35, CTD-2054H24.1, RP5-1021I20.7, AL049872.1,
RP11-373F14.1, TSPY16P, AC007322.5, IGHVIII-76-1, IGLJ4, ELOCP10, ELOCP34, RP11-564H18.1, MTND1P1, TSPY21P, REXO1L9P, IGHV1-14, AC078974.2, RP11-434J24.3, RP11-524L6.3, PLCE1P1, IGHV3-65, RP11-468N14.3, RP11-586K12.5, RP11-148O7.2, RP11-413N13.1, RP13-526J3.1, RP11-56L13.6, AC009121.1, RP11-417P24.1,
RP11-147B8.3, CTD-3216D2.4, RP3-380C13.2, RP11-163I18.2, IGHVIII-26-1, RP11-129I12.3, SPRR2C, IGHVIII-67-2, RPL7AP13, DASS-397D15.4, RP11-303G3.10, CTHRC1P1, RP11-790I12.4, RPS29P28, GU182338.2, RP11-575N15.1, MTND3P20, RP4-655L22.5, PHKG1P4, RP11-429G17.2, MTND2P3, RP1-300I2.3, RP11-432M8.4, IGHJ3P, RP11-157E21.3

Transcription factor: FAM200B (zinc finger BED-type containing 11)
